Organism: Homo sapiens
Source: Harmonizome dataset GO Cellular Component Annotations 2015
Set type: cellular component

Genes (2):
DGCR8, DROSHA

Gene list: microprocessor complex
A protein complex that binds to heme and to pri-miRNAs, and is required for the formation of a pre-microRNA (pre-miRNA), the initial step of microRNA (miRNA) biogenesis. The complex is composed of the double-stranded-RNA-specific RNase Drosha (also called RNASEN) and the RNA-binding protein DGCR8 (heme-free or heme-bound forms). Within the complex, DGCR8 function as a molecular anchor necessary for the recognition of pri-miRNA at dsRNA-ssRNA junction and directs RNASEN/Drosha to cleave the 3' and 5' strands of a stem-loop to release hairpin-shaped pre-miRNAs. (Gene Ontology, GO_0070877)
Link: http://amigo.geneontology.org/amigo/term/GO:0070877
